tryptophan degradation to 2-amino-3-carboxymuconate semialdehyde
Mus musculus, MouseCyc, ConsensusPathDB

Genes (6):
Tdo2, Haao, Kynu, Ido1, Kmo, Afmid
